negative regulation of vasculature development involved in avascular cornea development in camera-type eye
Macaca mulatta, Gene Ontology annotations

Any negative regulation of vasculature development that is involved in developing an avascular cornea of a camera-type eye.

Identifier: GO:1901346
Synonyms: down regulation of vasculature development involved in avascular cornea development; down regulation of vasculature development involved in avascular cornea development in camera-type eye; down-regulation of vasculature development involved in avascular cornea development; down-regulation of vasculature development involved in avascular cornea development in camera-type eye; downregulation of vasculature development involved in avascular cornea development; downregulation of vasculature development involved in avascular cornea development in camera-type eye
Parent terms: is a negative regulation of vasculature development; part of avascular cornea development in camera-type eye
Aspect: biological process
Evidence codes: IBA biological aspect of ancestor; IEA electronic annotation

Genes annotated directly (1):
- ANGPTL7 (angiopoietin like 7): involved in, IBA; IEA
